Organism: Caenorhabditis elegans
Source: WormEnrichr library GO Biological Process GeneRIF Predicted zscore
Set type: genes predicted for the term from their co-expression with genes already linked to it

Genes (200):
aat-5, abts-3, acy-1, acy-3, aex-3, akap-1, arrd-17, atgp-1, bam-2, bug-1, C11E4.6, C26D10.6, C29H12.6, C34F6.10, camt-1, ccb-1, ccch-1, cdk-14, cdka-1, ceh-18, ckk-1, ckr-2, clip-1, cpna-5, daf-5,
dgk-1, dgk-5, DH11.5, dlk-1, dmd-6, dmsr-1, dop-5, dyc-1, dyn-1, egl-10, egl-15, egl-19, egl-2, egl-44, egl-8, exc-5, exc-7, F07H5.4, F10E7.9, F21D12.3, F26F12.3, F28C1.3, F28E10.1, F32B5.7, F46G10.2,
F54E4.3, fbxl-1, feh-1, fmil-1, frm-3, frm-7, gar-2, gbb-1, gfrl-1, gid-2, gpa-7, gpb-1, gpcp-1, H01G02.3, H10E21.5, hda-4, hif-1, hlh-30, ida-1, ilcr-1, inx-1, ist-1, jip-1, jnk-1, jph-1,
K02A6.3, K05F1.6, K09F5.6, kcc-2, kcnl-1, kin-1, kin-2, kin-29, kin-36, klp-4, klu-1, lec-3, let-756, lev-10, lgc-39, lim-9, lin-14, lin-59, M02E1.1, marc-5, mef-2, mfsd-6, mgl-2, mig-39, miz-1,
mnk-1, mpz-1, ncr-1, ncs-2, ncx-2, nep-11, nep-21, nep-26, nfki-1, nhr-1, nhr-14, nhr-19, nhr-3, nhr-40, nhr-45, nhr-88, nlg-1, nlp-14, nlp-8, nrsn-1, nrx-1, nssp-70, olrn-1, par-1, pde-3,
pde-4, pde-6, pdfr-1, pef-1, pitp-1, pkc-1, plc-1, pqn-18, ptl-1, ptp-1, ptp-3, qui-1, ras-1, rbf-1, rfip-1, rga-5, rgs-6, rpy-1, sad-1, saeg-1, seb-3, sem-4, sipa-1, slo-1, sma-9,
soc-2, spv-1, svh-5, syd-1, T06F4.1, T12A7.2, T13H5.1, T23F2.2, T28D6.4, tax-6, tmc-1, tmem-184, tom-1, tpa-1, trk-1, trp-2, tub-2, unc-1, unc-10, unc-103, unc-13, unc-14, unc-16, unc-18, unc-2,
unc-36, unc-41, unc-43, unc-49, unc-53, unc-64, unc-7, unc-73, unc-79, unc-80, unc-82, unc-9, vhp-1, W05F2.4, W06H8.6, xbx-5, Y43E12A.2, Y43F8C.3, Y47A7.2, Y54G2A.26, ZC190.4, ZC581.9, zfh-2, zfp-1, zyx-1

Gene list: defense response to Gram-positive bacterium (GO:0050830)
